GO0000245 spliceosomal complex assembly
Homo sapiens, miEAA, miRWalk GO mature

microRNAs (36):
- hsa-miR-200c-3p
- hsa-miR-935
- hsa-miR-93-5p
- hsa-miR-221-3p
- hsa-miR-615-3p
- hsa-miR-342-5p
- hsa-miR-192-5p
- hsa-miR-196a-5p
- hsa-miR-149-5p
- hsa-miR-23b-3p
- hsa-miR-193a-3p
- hsa-miR-17-3p
- hsa-miR-148b-3p
- hsa-miR-155-5p
- hsa-miR-23a-3p
- hsa-miR-124-3p
- hsa-miR-1226-3p
- hsa-miR-21-5p
- hsa-miR-181a-5p
- hsa-miR-200a-3p
- hsa-miR-1301-3p
- hsa-miR-26b-5p
- hsa-miR-193b-3p
- hsa-miR-215-5p
- hsa-miR-1-3p
- hsa-miR-320b
- hsa-miR-30a-5p
- hsa-miR-17-5p
- hsa-miR-296-3p
- hsa-let-7b-5p
- hsa-miR-1260a
- hsa-miR-186-5p
- hsa-miR-320a-3p
- hsa-miR-484
- hsa-miR-92a-3p
- hsa-miR-29c-3p
